Organism: Homo sapiens
Source: DisGeNET, all sources
Class: Neoplastic Process

Score below 0.1, mostly text-mined (6):
CDKN2A, DUSP6, NTRK3, OGG1, TSC1, H3P10

Disease: Benign neoplasm of kidney
UMLS: C0496892
